autosomal recessive pseudohypoaldosteronism type 1
Rattus norvegicus, Rat Genome Database disease ontology annotations

A pseudohypoaldosteronism characterized by enal salt wasting and high concentrations of sodium in sweat, stool, and saliva that has material basis in homozygous or compound heterozygous mutation in any one of 3 genes encoding subunits of the epithelial sodium channel (ENaC): SCNN1A, SCNN1B, or SCNN1G.

Identifier: DOID:0060854
Synonyms: autosomal recessive PHA 1; autosomal recessive pseudohypoaldosteronism type I; PHA1B; recessive pseudohypoaldosteronism type I
Parent terms: is a autosomal recessive disease; is a pseudohypoaldosteronism
Child terms with annotated genes: Pseudohypoaldosteronism Type IB2, Autosomal Recessive (1); PSEUDOHYPOALDOSTERONISM, TYPE IB3, AUTOSOMAL RECESSIVE (1); Pseudohypoaldosteronism Type IB1, Autosomal Recessive (3)
Evidence codes: ISO sequence orthology; ISS sequence or structural similarity

Genes annotated directly (4):
- Ltbr (lymphotoxin beta receptor): ISO from ClinVar PMID:25741868
- Scnn1a (sodium channel epithelial 1 subunit alpha): ISO from ClinVar PMID:10403853
- Scnn1b (sodium channel epithelial 1 subunit beta): ISO from ClinVar PMID:15661075; ISS from MouseDO
- Scnn1g (sodium channel epithelial 1 subunit gamma): ISO from ClinVar PMID:10391210; ISS from MouseDO
